Organism: Homo sapiens
Source: miEAA, NPInter mature

microRNAs (67):
hsa-miR-106b-3p hsa-miR-10a-3p hsa-miR-10b-3p hsa-miR-125a-3p hsa-miR-1306-3p hsa-miR-1307-3p hsa-miR-130a-3p hsa-miR-130b-3p hsa-miR-132-3p hsa-miR-141-3p hsa-miR-142-3p hsa-miR-143-3p hsa-miR-149-3p hsa-miR-15b-5p hsa-miR-16-2-3p hsa-miR-182-3p hsa-miR-183-3p hsa-miR-186-3p hsa-miR-18a-3p hsa-miR-192-3p hsa-miR-193b-3p hsa-miR-196b-3p hsa-miR-197-3p hsa-miR-19b-1-5p hsa-miR-19b-2-5p
hsa-miR-200c-3p hsa-miR-205-5p hsa-miR-21-3p hsa-miR-22-3p hsa-miR-221-3p hsa-miR-223-3p hsa-miR-23a-3p hsa-miR-23b-3p hsa-miR-25-3p hsa-miR-26b-3p hsa-miR-27b-3p hsa-miR-296-3p hsa-miR-29a-5p hsa-miR-301a-3p hsa-miR-30b-3p hsa-miR-30d-3p hsa-miR-30e-3p hsa-miR-31-5p hsa-miR-324-3p hsa-miR-331-3p hsa-miR-338-3p hsa-miR-339-5p hsa-miR-33a-3p hsa-miR-34a-3p hsa-miR-34c-5p
hsa-miR-362-5p hsa-miR-374a-3p hsa-miR-374b-3p hsa-miR-423-5p hsa-miR-425-5p hsa-miR-454-3p hsa-miR-455-3p hsa-miR-548g-3p hsa-miR-590-3p hsa-miR-615-3p hsa-miR-629-3p hsa-miR-671-3p hsa-miR-744-3p hsa-miR-92a-1-5p hsa-miR-92b-3p hsa-miR-93-3p hsa-miR-96-5p

microRNA set: Rbm20
